# intermediate stratum of THyB-D

Organism: Mus musculus
Source: Enrichr library Allen Brain Atlas
Set type: genes expressed above or below the brain average in a brain structure
Resource: http://www.brain-map.org/

Up-regulated or higher (301):
Abcc9, Accs, Acp2, Adamts1, Adcy6, Adcyap1, Adgrl2, Aff4, Agrp, Aimp2, Alkbh3, Alox12, Alox12b, Alpk3, Alppl2, Amigo2, Anapc4, Anks6, Ar, Arhgap36, Arl6, Arr3, Art4, Asb4, Ascl2,
Atg10, Atoh1, Avp, Axl, Baiap2l2, Barx2, Baz2b, Brd1, Brd3, Brd8, C11ORF85, C14ORF119, C16ORF52, C19ORF47, C2ORF49, C8ORF37, Camsap1, Cbx5, Ccdc15, Ccn4, Ccnb1, Cd44, Cd8b1, Cdh4, Cdhr2,
Cdk20, Cfd, Chrm5, Clcc1, Clrn3, Cnn2, Colec11, Coq8b, Cpa1, Crabp1, Crtc3, Crx, Cst11, Csta1, Ctss, Cul7, Cxcl10, Cyp26a1, Ddx19b, Ddx39b, Ddx55, Dhcr7, Dio2, Disp3, Dlx1,
Dnajc16, Dnase2a, Dpm3, Dync2h1, Ears2, Ecel1, Efhd1, Efna5, Egf, Eif4a3, Eno4, Entpd1, Erp29, Esr1, Esyt3, Ets2, F3, Fam53a, Fastkd5, Fbxl12, Fbxo10, Fcer1g, Fcrla, Fezf1, Fgfr3,
Foxb1, Frg1, Frzb, Fzd5, G3bp1, G6pc1, Gabrq, Gal, Galnt1, Gatc, Gdpd2, Get1, Ghrh, Glod5, Gna15, Gnai2, Golga5, Gpc3, Gpc4, Gpr101, Gpr149, Gpr35, Gpr85, Gpx3, Grap2,
Gtf2h1, Gtf2h2, Ngb, Hdac7, Heatr1, Hdc, Hemgn, Hes1, Hes7, Hook3, Hoxd10, Hyal1, Ifit1bl2, Il13ra1, Il27ra, Insl5, Isl1, Islr, Isyna1, Itgb5, Itih3, Kcna5, Kcnk2, Kcnv2, KIAA0895,
Kiss1, Kiss1r, Kmt5c, Kprp, Lars2, Lgals2, Lman1l, Lrrc42, Mael, Mageb16, Magel2, Marco, Masp2, Me2, Meox2, Mesd, Mki67, Mkln1, Mlana, Mlc1, Mpo, Mpzl2, Mrgprx2, Ms4a8a, Mtm1,
Mtmr10, Myl12b, Myo1f, N4bp2l1, NAT6, Nenf, Nipsnap3a, Nlrp5, Nlrx1, Nol3, Npy1r, Nr5a1, Nt5dc2, Odad4, Otp, Oxnad1, Oxt, P2ry6, Pak3, Pcdhb2, Pcsk1, Pcsk1n, Pcyox1, Pdik1l, Peg10,
Pgr, Pigl, Pkd1l1, Pkp3, Plagl1, Plcd1, Plxnc1, Pmch, Poldip3, Pomc, Popdc1, Prkd3, Prkg2, Prpf3, Prpsap1, Prpsap2, Prss50, Psma8, Rab27a, Rabl2, Rasgrf2, Rccd1, Retn, Rgs3, Rhbdd2,
Ripk3, Rnf138, Rnf139, Rnh1, Rnps1, Rpl3l, Rpp21, Rps12, Rps6ka6, Rps7, Rrh, S100pbp, Sdc2, Sdc4, Sell, SERPINA3, Setdb2, Sft2d2, Sgpp1, Sigirr, Six1, Slamf1, Slc17a2, Slc22a13, Slc25a32,
Slc26a8, Slc2a4, Slc5a11, Slc5a2, Slc5a3, Slc6a6, Smc5, Smtn, Spint1, Spint2, Spryd4, Sptlc3, Ssbp4, Ssr3, Stat3, Stat5b, Taf9b, Tars1, Tbc1d10c, Tbrg4, Thap1, Thsd1, Tmed4, Tmem161b, Tmem176a,
Tmem176b, Tmem190, Tmem209, Tmprss11d, Tnrc6a, Top3b, Trim28, Trip4, Trp53rkb, Tubg2, Ube2q2, Vat1, Vav1, Vil1, Vma22, Vps11, Vps13c, Vps37c, Washc4, Xpc, Zfp128, Zfp263, Zfp346, Zfp64, Zfyve19,
Zscan10

Down-regulated or lower (300):
Pttg1, Chm, Mecr, Arpc2, Stam, Sh3pxd2a, Ccdc43, Mob4, Inpp5e, Coro6, Nrn1, Ss18l2, Prrt3, ZNF397, Plch1, Stxbp4, Arhgef3, Virma, Sfmbt1, Mthfs, Rassf5, Rasgef1c, CDK11A, Fkbp8, Ptpre,
Ccdc85b, Impa1, Pklr, Atp5mg, Ncapd3, Purb, Lzts2, Cxxc5, Ehd3, Sack1d, Sf3b4, Gpr158, Hoxb5, Scn1a, Pdhx, Smchd1, Ndufv1, Pde4a, Eef1akmt2, Pygo1, Anks1, Fbxw7, Trim14, Cpeb3, Nup188,
Dcaf6, Kcnj11, Tufm, Osbp, Scn8a, Extl2, Shroom2, Nhlrc1, Tulp1, Ipo7, C1ORF216, Slc25a13, Glrx, UQCRHL, Rab11fip5, Polr1e, Timm10, Lin52, Kcnk1, Fabp2, Fiz1, Rassf3, Map3k13, Vax2, Sgf29,
Pygo2, Dock9, Star, Cdk16, Ano7, Mindy3, Zfp526, Map1lc3b, C15ORF61, Fam131b, Slc25a25, Gsn, Reep1, Mypop, Fndc5, Gls2, Cd207, Il17a, C1qtnf12, LOC100132146, Asap1, Apol8, Akr1e1, Kcnab3, Asxl1,
C14ORF2, Rcbtb1, Mphosph9, Mgst3, C11ORF87, Klrd1, Ttc9, Ltb, Gspt1, Ubash3b, Acox3, Rhobtb1, Mbd3, Pptc7, pc, KIAA1522, Rhou, Cox6a1, C4ORF36, Rab4a, Strbp, Rai1, Cdk5, Dexi, LOC101928220,
Ranbp1, Cplx1, Rapgef5, Nsmce2, Zfp212, Il13, Pex5l, Slc6a8, Trim23, Ppp2r2d, Ptges, Kcns2, Asb13, Syt7, Khdc4, Tjp1, Elavl2, Vgll3, Hnrnpk, Ybx2, Ube3c, Rnf145, C3ORF17, Psmc1, Mphosph8,
Fmr1, Mtch2, St3gal5, Hsd17b7, Borcs8, Mtnr1b, Tlcd2, Lrig2, Pds5a, Ube2g1, Purg, Kcnc3, Pgp, Klhl38, Prpf40b, Tchhl1, Ppp5c, Pcdhb3, Parp1, C1ORF131, Rabep1, Rhot1, Trmt2b, Diaph3, Napg,
Tmed5, C18ORF32, C12ORF5, Chlsn, Rpgrip1, Tmem26, Myo18a, Kcna1, Trnau1ap, Srsf4, Tlk1, Mfap3l, Ccdc91, Rps19bp1, Heg1, Unc79, Cacng7, Zkscan3, Lin7a, Efr3a, Mrpl54, Arhgap44, Cfap57, Fn3k, Taf1b,
Dscam, Taldo1, Tmem98, Jmjd6, Tmtc2, Nudt19, Pcdhb6, Krt12, Cadps, Iffo1, Col18a1, Kdm3b, Scn4b, Trp53inp2, Pros1, Mtg1, Trim37, Igf1r, Cenpw, Nrip3, Actr6, Il23r, Sf3b5, Park7, Krt222,
Tpr, Scrt1, Rgs7bp, Asb10, Supv3l1, Sord, Cerk, Frmd5, Ppp1cb, St3gal6, Pde12, Stk39, Sfmbt2, Hmx2, Rgs6, Trnp1, Lipa, Afap1, Pax5, Zfp451, Ywhag, St13, Ngrn, Pitrm1, Vwc2l,
Inpp5j, Gtpbp3, Galnt6, Ier5l, Nkiras1, Lgi2, Panx2, Ddx1, Adprhl1, Meis2, Tradd, Ckm, Fgf21, Klf13, Psme4, Tnks, Tff1, Tmem25, Spsb3, Upk1a, Oxr1, Tbl1xr1, Eif1ax, Tbc1d5, Sun2,
Pck1, Ift20, Naa50, Ipo8, Zfp804a, Sclt1, Slc75a1, Slc45a1, Tank, Sgk2, Spa17, Mapk8, Max, Ugcg, Heatr3, Tlk2, Zbtb42, Klhl4, Micall1, KIAA1217, Pphln1, Mrs2, Llgl1, Tyro3, Sphkap
